# histone H3T11 kinase activity

Organism: Bos taurus
Source: Gene Ontology annotations
Aspect: molecular function
Evidence codes: IEA electronic annotation; ISS sequence or structural similarity

Catalysis of the reaction: histone H3-threonine (position 11) + ATP = histone H3-phosphothreonine (position 11) + ADP. This reaction is the addition of a phosphate group to the threonine residue at position 11 of histone H3.

Genes annotated directly (2):
- PKN1 (protein kinase N1): enables, ISS
- CHEK1 (checkpoint kinase 1): enables, IEA

Identifier: GO:0035402
Synonyms: histone H3-T11 kinase activity; histone kinase activity (H3-T11 specific); histone threonine kinase activity (H3-T11 specific); histone-threonine kinase activity (H3-T11 specific)
Parent terms: is a protein serine/threonine kinase activity; is a histone H3 kinase activity
